ZBTB34 (zinc finger and BTB domain containing 34)
Homo sapiens, ChEA3 tissue library, cervix

Content: genes co-expressed with the factor in samples of this tissue

Co-expressed genes (300):
SLC5A3, ZBTB33, NR2C1, PAXBP1, CRYGS, NUFIP2, ADAT2, PRPF39, RP11-192M23.1, TMX2P1, RLIM, SRSF1, DENND11, PANK3, PLEKHA8, TLCD4-RWDD3, CDCA7, YOD1, FUBP1, SRSF11, PTAR1, XPO4, IPPK, TCERG1, ZBTB5,
DNA2, FHIP2A, ZC3H11A, NTAN1P2, DMXL1, ZDHHC23, TEX56P, RBAK, RP11-536L3.4, HNRNPDL, FEM1B, ASB14, UBA5, PTPDC1, MFSD8, RANBP6, RBM26, CRKL, LRRC58, VCPIP1, ZNF749, RP11-568G11.4, ATL2, ZKSCAN8, PRKAB2,
MED23, LUC7L3, ANAPC4, LGR4, ZNF449, CPSF6, PURA, ZGRF1, FAM76B, FAM185BP, ZNF248, FOXD4L5, HNRNPH1, PRKAA2, EZH2, MTX3, WDR35, SAGE1, CAPRIN2, ZXDA, RP11-777F6.3, VN1R81P, FBXO9, NFE2L3P1, CMTM4,
RP11-474D14.2, EXOC8, ARGLU1, RP11-474L23.3, ZXDB, SLC25A36, PNISR, TTC14, MBLAC2, YTHDC2, BUB3, CRYZP1, PTCD3, DHX15, NKTR, TAS2R20, RP3-468K18.6, OTUD3, FAR1, ANAPC5, CCNYL2, ZNF678, METTL4, CREBZF, AC011290.5,
ELK4, ACAD11, ZRANB2, SKIC3, FAM199X, FRG1FP, ETAA1, CENPF, TARBP1, KLHL11, CH17-258A22.4, REV1, AK3P3, ATG16L1, SCML2, SACS, NEU3, EFCAB7, TRMT13, ALG10B, ZFC3H1, CCAR1, ZSCAN9, WDR11, FASTKD1,
KLHL9, METAP1D, JRKL, ZBTB6, MTERF2, MSL2, GCNT1P1, ZFP62, SMIM13, KIF21A, NEMP1, RP3-408N23.4, PRP4K, SOCS5, RBM12B, DNM1L, ARHGAP21, EWSR1, FNBP4, TPP2, IGIP, SLC35G1, PKN2, ZNF680, PDIK1L,
ATP11C, THOC1, TSC1, PTPN4, ZNF451, MYSM1, DCUN1D4, DDX42, RP11-175P13.3, LRP6, SNAP25, PAIP1P1, ZBTB26, PRPF40A, OR4F21, XPO1, PLPP6, NIPA1, USP24, CEP290, SETD6, RCOR3, SMARCAD1, FIGN, WDR19,
TMEM245, MTF2, CEP97, SNX13, RP11-521C10.1, RMP64, CRY1, TAS2R6P, NBPF8, HMGN1, DDX46, ZNF12, ELP1, C20orf202, SMAD5, NSMCE4A, EGF, UBE2G2, RAD54B, PHF6, DGKE, HECTD2, AL590762.11, SHOX2, RP11-573M3.3,
ZNF623, RP11-326C3.16, DYRK2, TMTC4, GLMN, ZNF318, ROCK2, LTN1, EQTN, GSTT2, CIP2A, SRSF2, MSL1, CDC7, UBR5, PPP1R3D, RNF217, RNF169, RHOT1, OGA, FIGNL1, SLF1, STOX2, TMEM65, HSP90B1,
TIA1, MAT2A, TAS2R5, MSANTD2, KLHL15, ZC3HAV1L, MKLN1, ZNF831, MSTO1, CEP120, CNTF, PDE8A, KBTBD6, FAM185A, OTUD6B, RP11-562I5.1, SLC4A7, ZZZ3, ZNF700, RBMXL1, ERCC3, ASPM, PHIP, RANBP2, RP5-862P8.2,
DDX17, ZNF887P, ZNF572, KTN1, NFXL1, PMCH, MRE11, NANP, CH17-64J14.4, DEPDC1, UBP1, VMA21, FOXJ3, SAMD8, ATP5F1AP10, FRG1GP, TLL1, SUGP2, RP11-210N13.1, BRWD1, TOPBP1, FANCM, CHUK, PFKFB2, CAND1,
ANKRD20A8P, WDCP, CTA-246H3.11, SLC11A2, LRRC46, RAVER2, WWC2, FBXO43, TRAF5, ATAD5, UBN2, KCNG3, CACUL1, PARPBP, MAP3K7, TEX15, PON2, AC006978.6, RGPD8, RNPC3, DYNC1LI2, KIF23, AC107982.4, AP000866.1, GOLGA4
